Disease: ocular pterygium-digital keloid dysplasia syndrome
Species: Homo sapiens
Database: Rat Genome Database disease ontology annotations
Description: A syndrome characterized by aggressive circumferential ingrowth of conjunctiva beginning in early childhood that is resistant to treatment, ultimately covering the cornea and resulting in loss of vision, and digital keloid formation after minor trauma that has material basis in heterozygous mutation in the PDGFRB gene on chromosome 5q32.
Identifier: DOID:0070821
Synonyms: OPDKD
Parent terms: is a autosomal dominant disease; is a syndrome; is a conjunctival disease; is a Keloid
Evidence codes: IAGP association of genotype and phenotype

Genes annotated directly (1):
- PDGFRB (platelet derived growth factor receptor beta): IAGP from ClinVar; IAGP from OMIM
